Cell type: Cluster6, Embryonic stem cells
Species: Homo sapiens
Database: singleCellBase
Subtypes: C5
Papers: Cerebral organoids at the air_liquid interface generate diverse nerve tracts with functional output
Tissue: Embryonic stem cells

Markers, PMID 30886407 (8):
EOMES, CENPE, SLC32A1, TOP2A, ERBB4, DLX2, DLX5, SLC1A3
